GO term: telomerase holoenzyme complex
Species: Rattus norvegicus
Database: Gene Ontology annotations
Description: Telomerase is a ribonucleoprotein enzyme complex, with a minimal catalytic core composed of a catalytic reverse transcriptase subunit and an RNA subunit that provides the template for telomeric DNA addition. In vivo, the holoenzyme complex often contains additional subunits.
Identifier: GO:0005697
Parent terms: is a nuclear protein-containing complex; is a catalytic complex; is a ribonucleoprotein complex
Child terms with annotated genes: telomerase catalytic core complex (2); box H/ACA telomerase RNP complex (5)
Aspect: cellular component
Evidence codes: IBA biological aspect of ancestor; IDA direct assay; IEA electronic annotation; ISO sequence orthology; ISS sequence or structural similarity

Genes annotated directly (8):
- Acd (ACD, shelterin complex subunit and telomerase recruitment factor): part of, IEA
- Dkc1 (dyskerin pseudouridine synthase 1): part of, ISS; ISO
- Gar1 (GAR1 ribonucleoprotein): part of, ISS; ISO
- Smg5 (SMG5 nonsense mediated mRNA decay factor): part of, IBA
- Smg6 (SMG6 nonsense mediated mRNA decay factor): part of, IBA
- Tep1 (telomerase associated protein 1): part of, IDA PMID:9118230; IBA; IEA; ISO
- Tert (telomerase reverse transcriptase): part of, ISS; IEA; ISO
- Wrap53 (WD repeat containing, antisense to TP53): part of, ISS; IEA; ISO

Genes annotated directly: part of, IEA; ISO (4):
- Nop10 (NOP10 ribonucleoprotein)
- Gnl3l (G protein nucleolar 3 like)
- Snrpb (small nuclear ribonucleoprotein polypeptides B and B1)
- Nat10 (N-acetyltransferase 10)

Genes annotated directly: part of, ISO (10):
Snrpd3, Hnrnpc, Snrpepl2, Lsm11, Snrpe, Nvl, Terc, Hnrnpu, Ptges3, Nhp2
